Organism: Mus musculus
Source: DrugCentral

Targets (5):
- Chrm4 (cholinergic receptor, muscarinic 4): pIC50 6.12; gpcr
- Chrm5 (cholinergic receptor, muscarinic 5): pIC50 6.12; gpcr
- Chrm1 (cholinergic receptor, muscarinic 1, CNS): pIC50 6.12; gpcr
- Chrm3 (cholinergic receptor, muscarinic 3, cardiac): pIC50 6.12; gpcr
- Chrm2 (cholinergic receptor, muscarinic 2, cardiac): pIC50 6.12; gpcr

Compound: pirenzepine
